# leucine-tRNA ligase activity

Organism: Candida albicans SC5314
Source: Gene Ontology annotations
Aspect: molecular function
Evidence codes: IBA biological aspect of ancestor; IDA direct assay; IGI genetic interaction; ISS sequence or structural similarity

Catalysis of the reaction: leucine + ATP + tRNA(Leu) = AMP + diphosphate + 2 H+ + Leu-tRNA(Leu).

Genes annotated directly (2):
- CDC60 (leucine--tRNA ligase): enables, IGI PMID:11574161; IDA PMID:23969415; ISS PMID:11574161; IBA
- NAM2 (leucine--tRNA ligase): enables, IDA PMID:23969415; ISS PMID:11574161; IBA

Identifier: GO:0004823
Synonyms: leucyl-tRNA synthetase activity
Parent terms: is a aminoacyl-tRNA ligase activity
